renal cell carcinoma cell
Homo sapiens, Harmonizome dataset TISSUES Text-mining Tissue Protein Expression Evidence Scores

Carcinoma cell of the renal parenchyma usually occurring in middle age or later and composed of tubular cells in varying arrangements; symptoms depend on extent of invasion. (BRENDA Tissue and Enzyme Source Ontology, BTO_0000037)

Set type: tissue
Association: protein-tissue associations from automated text-mining of biomedical literature
Measurement: association by text-mining

Genes (162):
VHL, TMCC2, SLC49A4, SLC35G2, PBRM1, EDN2, CA9, SLFN5, OIP5, DNAJC12, ARID1A, GJB1, SETD2, TFCP2L1, MTOR, KDM5C, GLIS1, RASSF6, CDK2, AKT1, ANKRD17, HIF1A, HMGN5, SLFN12, BAP1,
UCHL1, NFX1, TNFSF10, NEK1, HIF1AN, CCND1, MMP2, NUB1, GOLIM4, NDRG2, PTPRJ, CASP7, SHARPIN, TP53, DMRT2, LASP1, CEMIP, DLEC1, SART3, GPC3, HEPACAM, SPOP, TBCA, IFNA1, ARSA,
MMP9, MIR185, RASSF5, KDM5A, TEAD1, FOXL1, CIDEB, PIK3CA, PRKN, CASP9, TMEM115, ECT2, CDH6, BAG3, AMOT, MAP3K8, TFAP2B, CDK6, STAT1, MCRIP2, SIGLEC7, KISS1, GAS6, IL13, LSAMP,
VEGFA, IL4, MAD2L2, CYTIP, AXL, NNMT, HDAC9, CASP3, IL2, CIDEC, ANAPC2, KDM6A, TCF21, HES1, KMT2B, PLK1, PPM1D, FGF2, TXN2, HIF3A, ELAVL1, SEPTIN9, RCC1, PLXNB1, ABCB1,
RASSF1, CDKN1A, GREM1, HGS, TNFRSF10A, EGLN3, IL6, CASP6, PRDX3, MIR21, CASP8, TNFRSF6B, CCNB1, FBLN1, PGLYRP1, IGF1R, EPAS1, ACO1, ROS1, NFAT5, VCAN, TAF8, MMP7, CLCN5, WT1,
TNF, PIN1, FADD, CDH1, MIR210, BAD, FLCN, IRF1, LMAN1, H3-7, STAT3, EGFR, HLA-A, SP1, H3-3B, H3-3A, TRMT1, PLAU, MVP, ITGA4, DAXX, RAB37, FGF5, TFE3, HLA-B,
SRXN1, HNRNPK, IL4R, HLA-E, ECE1, EN2, ANPEP, BAX, PPARG, SOCS3, NOTCH1, JUN
